Jra (Jun-related antigen)
Drosophila melanogaster, TFLink, small-scale evidence

Targets (2):
- Ddc (Dopa decarboxylase): electrophoretic mobility shift assay [REDfly]; PMID 20965965, 19168633
- msn (misshapen): electrophoretic mobility shift assay [REDfly]; PMID 20965965, 19641625
